# increased single-positive T cell number

Organism: Mus musculus
Source: Mouse Genome Informatics, Mammalian Phenotype annotations of single-gene genotypes

greater number of T cells bearing either CD4 or CD8 markers on their surface

Genes whose perturbation gives this phenotype (42):
- Jak3 (Janus kinase 3): Jak3<m1Btlr>/Jak3<m1Btlr>
- Nos2 (nitric oxide synthase 2, inducible): Nos2<tm1Lau>/Nos2<tm1Lau> PMID:15199408
- Tcrb (T cell receptor beta chain): Tcrb<tm1(Tcrb)Chb>/Tcrb<tm1(Tcrb)Chb> PMID:19380806; Tcrb<tm1(Tcrb)Chb>/Tcrb<tm1Slek> PMID:19380806
- Abl1 (Abl proto-oncogene 1, non-receptor tyrosine kinase): Abl1<m1>/Abl1<m1> PMID:2065353
- Mdm4 (MDM4 regulator of p53): Mdm4<m1Btlr>/Mdm4<m1Btlr>
- Copa (coatomer protein complex subunit alpha): Copa<tm1.1Shum>/Copa<+> PMID:32198142
- Cdk6 (cyclin dependent kinase 6): Cdk6<tm1Bbd>/Cdk6<tm1Bbd> PMID:15315761
- Gpr174 (G protein-coupled receptor 174): Gpr174<tm1Cys>/Y PMID:26077720
- Twsg1 (twisted gastrulation BMP signaling modulator 1): Twsg1<tm1Nosa>/Twsg1<tm1Nosa> PMID:12665593
- Fnip1 (folliculin interacting protein 1): Fnip1<m2Btlr>/Fnip1<m2Btlr>
- Sesn1 (sestrin 1): Sesn1<tm1a(EUCOMM)Wtsi>/Sesn1<tm1a(EUCOMM)Wtsi> PMID:28114291
- Col10a1 (collagen, type X, alpha 1): Col10a1<tm1Bhr>/Col10a1<tm1Bhr> PMID:10811836
- Npy1r (neuropeptide Y receptor Y1): Npy1r<tm1.1Wpg>/Npy1r<tm1.1Wpg> PMID:16330815
- Stk4 (serine/threonine kinase 4): Stk4<tm1.1Kina>/Stk4<tm1.1Kina> PMID:19339990; Stk4<tm1.2Wtao>/Stk4<tm1.2Wtao> PMID:19692642
- Rasgrp1 (RAS guanyl releasing protein 1): Rasgrp1<tm1.1Wz>/Rasgrp1<tm1.1Wz> PMID:22719950
- Lag3 (lymphocyte-activation gene 3): Lag3<tm1Doi>/Lag3<tm1Doi> PMID:15100286
- Ccr7 (C-C motif chemokine receptor 7): Ccr7<m1Btlr>/Ccr7<m1Btlr>
- Il6st (interleukin 6 signal transducer): Il6st<tm1Thir>/Il6st<tm1Thir> PMID:12370259
- Ikzf1 (IKAROS family zinc finger 1): Ikzf1<m1Btlr>/Ikzf1<m1Btlr>; Ikzf1<m2Btlr>/Ikzf1<m2Btlr>; Ikzf1<m3Btlr>/Ikzf1<m3Btlr>
- Arid5b (AT-rich interaction domain 5B): Arid5b<tm1Pjh>/Arid5b<tm1Pjh> PMID:11483573
- Asxl1 (ASXL transcriptional regulator 1): Asxl1<tm1.1Mjxu>/Asxl1<tm1.1Mjxu> PMID:24255920
- Lck (lck proto-oncogene, Src family tyrosine kinase): Lck<m3Btlr>/Lck<m3Btlr>
- Klhl6 (kelch-like 6): Klhl6<m1Btlr>/Klhl6<m1Btlr>; Klhl6<m2Btlr>/Klhl6<m2Btlr>
- Dock10 (dedicator of cytokinesis 10): Dock10<tm1a(EUCOMM)Hmgu>/Dock10<tm1a(EUCOMM)Hmgu> PMID:27502165
- Il2 (interleukin 2): Il2<tm1Hor>/Il2<tm1Hor> PMID:8977180
- Ebf1 (early B cell factor 1): Ebf1<m1Btlr>/Ebf1<m1Btlr>; Ebf1<m2Btlr>/Ebf1<m2Btlr>; Ebf1<M3Btlr>/Ebf1<M3Btlr>
- Sgpl1 (sphingosine phosphate lyase 1): Sgpl1<tm1(SGPL1)Lex>/Sgpl1<tm1(SGPL1)Lex> PMID:19119317
- Dock2 (dedicator of cyto-kinesis 2): Dock2<m5Btlr>/Dock2<m5Btlr>; Dock2<m5Btlr>/Dock2<+>
- Zeb1 (zinc finger E-box binding homeobox 1): Zeb1<m1Btlr>/Zeb1<m1Btlr> PMID:22761313
- Dnajc3 (DnaJ heat shock protein family (Hsp40) member C3): Dnajc3<m1Btlr>/Dnajc3<m1Btlr>
- Diaph1 (diaphanous related formin 1): Diaph1<tm1.1Sna>/Diaph1<tm1.1Sna> PMID:17682067
- Gnai2 (G protein subunit alpha i2): Gnai2<tm1Lbi>/Gnai2<tm1Lbi> PMID:8613481
- Tcf3 (transcription factor 3): Tcf3<tm1Zhu>/Tcf3<tm1Zhu> PMID:18384878
- Atm (ataxia telangiectasia mutated): Atm<tm1Mfl>/Atm<tm1Mfl> PMID:11389091
- Pax5 (paired box 5): Pax5<m1Btlr>/Pax5<m1Btlr>
- Bcl10 (B cell leukemia/lymphoma 10): Bcl10<m1Btlr>/Bcl10<m1Btlr>
- Tpp2 (tripeptidyl peptidase II): Tpp2<tm1.1Gnie>/Tpp2<tm1.1Gnie> PMID:18362329
- Spns2 (SPNS lysolipid transporter 2, sphingosine-1-phosphate): Spns2<tm1.2Nmoc>/Spns2<tm1.2Nmoc> PMID:22406534
- Clec4a2 (C-type lectin domain family 4, member a2): Clec4a2<tm1Yiw>/Clec4a2<tm1Yiw> PMID:18204462
- Ptprc (protein tyrosine phosphatase receptor type C): Ptprc<m2Btlr>/Ptprc<m2Btlr>
- Nfkbia (nuclear factor of kappa light polypeptide gene enhancer in B cells inhibitor, alpha): Nfkbia<tm1Fey>/Nfkbia<tm1Fey> PMID:11067893
- Tnfsf13b (tumor necrosis factor (ligand) superfamily, member 13b): Tnfsf13b<M1Btlr>/Tnfsf13b<M1Btlr>; Tnfsf13b<M1Btlr>/Tnfsf13b<+>

Identifier: MP:0008082
Synonyms: increased single positive T cell number
Parent terms: is a increased T cell number; is a abnormal single-positive T cell number
